Organism: Rattus norvegicus
Source: Gene Ontology annotations
Aspect: cellular component
Evidence codes: IBA biological aspect of ancestor; IEA electronic annotation; ISO sequence orthology

Genes annotated directly (4):
- Smad1: part of, IBA; ISO
- Smad2: part of, IBA; ISO
- Smad3: part of, IBA; IEA; ISO
- Smad4: part of, IBA; IEA; ISO

Genes annotated directly: part of, IBA (4):
Smad9, Smad6, Smad7, Smad5

GO term: heteromeric SMAD protein complex
A protein complex composed of SMAD family proteins, a transcription factor complex which binds to the promoters of target genes and recruits co-activators and histone acetyltransferases, facilitating transcription. Phosphorylation of the non-SMAD4 subunit(s) enables binding of SMAD4 to form heteromeric complexes that enter the nucleus to initiate gene transcription. DNA-binding specificity is conferred by other transcription factors binding to SMAD complexes. Interactions with coactivators or corepressors modulate their transcriptional activity. Can be heterotrimeric or heterodimeric.
Identifier: GO:0071144
Parent terms: is a SMAD protein complex; is a RNA polymerase II transcription regulator complex
